Testicular neoplasms
Homo sapiens, miEAA, MNDR precursor

microRNAs (24):
hsa-mir-199a-2, hsa-mir-769, hsa-mir-629, hsa-mir-372, hsa-mir-1247, hsa-mir-600, hsa-mir-1287, hsa-mir-511, hsa-mir-619, hsa-mir-627, hsa-mir-654, hsa-mir-373, hsa-mir-1236, hsa-mir-1180, hsa-mir-635, hsa-mir-935, hsa-mir-611, hsa-mir-371a, hsa-mir-545, hsa-mir-589, hsa-mir-662, hsa-mir-641, hsa-mir-199a-1, hsa-mir-582
